Organism: Homo sapiens
Source: Enrichr library ChEA 2022 (part 2 of 2)
Set type: target genes near binding peaks of a transcription factor in ChIP experiments
Resource: https://maayanlab.cloud/chea3/

Genes, continued:
MSH2, MSI2, MSL1, MSL2, MSMB, MSN, MSRA, MSRB3, MST1R, MSTN, MSX1, MSX2, MTIF3, MTMR2, MTMR3, MTMR9, MTR, MTSS1, MTUS1, MTX2, MUC13, MUC17, MUC2, MUC20, MYADM,
MYB, MYCBP, MYCBPAP, MYH1, MYH11, MYH13, MYH14, MYH8, MYL10, MYLK, MYLK3, MYO10, MYO1A, MYO1B, MYO1D, MYO1E, MYO3A, MYO3B, MYO5C, MYO7A, MYO7B, MYO9B, MYOF, MYOM1, MYOM3,
MYPOP, MYRIP, MYSM1, MYT1L, MZF1, N4BP2, NAALADL2, NACA2, NAF1, NALCN, NANOS2, NANS, NAP1L4, NAPG, NARS2, NASP, NAT1, NAT2, NAV1, NAV2, NBAS, NBEA, NBEAL1, NBPF1, NBPF20,
NBR1, NCAM2, NCAPG, NCAPG2, NCK2, NCOA2, NCOA3, NCOR2, NDE1, NDEL1, NDFIP1, NDN, NDST4, NDUFAB1, NDUFAF2, NDUFB4, NDUFS4, NEBL, NEDD4, NEDD9, NEGR1, NEK1, NEK11, NEK7, NELL1,
NELL2, NENF, NEO1, NETO1, NETO2, NEU2, NEUROD6, NF1, NFASC, NFAT5, NFATC2, NFIC, NFIL3, NFIX, NFKBIA, NFKBIZ, NFYC, NGF, NHLH2, NHSL3, NIF3L1, NIPAL3, NIPBL, NKAIN1, NKAIN2,
NKAIN3, NKD1, NKTR, NLGN1, NLGN4X, NLK, NLN, NLRC5, NLRP11, NLRP12, NLRP2, NLRP5, NMNAT2, NMS, NMUR2, NNT, NOL4, NOP14, NOSIP, NOTCH1, NOTCH2, NOX1, NOX5, NPAS3, NPHP1,
NPLOC4, NPS, NPSR1, NPY1R, NR2C1, NR2F2, NR3C1, NR3C2, NR4A2, NR4A3, NR6A1, NRCAM, NRF1, NRG1, NRG3, NRIP1, NRIP3, NRP2, NRTN, NRXN1, NRXN3, NSD1, NSL1, NSMCE2, NT5C1A,
NT5M, NTN4, NTNG1, NTRK3, NTSR2, NUDCD1, NUDT13, NUDT16, NUDT22, NUDT7, NUP107, NUP155, NUP160, NUP205, NUP214, NUP37, NUP93, NUTF2, NXN, OAT, OBP2A, OCA2, OGFR, OLIG2, ONECUT3,
OPA1, OPHN1, OPRK1, OPRL1, OPTC, OR10G3, OR10P1, OR12D2, OR13C4, OR13C8, OR13G1, OR1B1, OR1E1, OR1I1, OR1L4, OR2A25, OR2A5, OR2AG2, OR2G6, OR2L13, OR2T10, OR2T12, OR2T2, OR2Y1, OR3A3,
OR4C12, OR4C45, OR4X1, OR51T1, OR52D1, OR52N2, OR52N4, OR5B12, OR5B2, OR5F1, OR5I1, OR5K1, OR5T3, OR6B3, OR6F1, OR7A17, OR8K5, OR8S1, OR8U8, OR9A4, OR9Q1, OSBP, OSBP2, OSBPL10, OSBPL3,
OSBPL5, OSBPL6, OSR1, OSTN, OTOF, OTOP2, OTOP3, OTUD7A, OTUD7B, OVCH1, OXNAD1, OXR1, OXSM, P2RY14, PACRG, PACSIN2, PADI1, PAG1, PAGE1, PAH, PAIP2, PAIP2B, PALB2, PAM, PAN2,
PAPSS2, PARD3B, PARG, PARN, PARP11, PARP16, PARP8, PATL1, PAX5, PBRM1, PBX3, PCBD2, PCBP3, PCCA, PCCB, PCDH15, PCDH7, PCDH9, PCGF5, PCIF1, PCMT1, PCMTD1, PCP4, PCSK1, PCSK5,
PDAP1, PDCD2, PDCD5, PDCD6, PDCL2, PDCL3, PDE10A, PDE11A, PDE1A, PDE1C, PDE3A, PDE3B, PDE4B, PDE4D, PDE5A, PDE6H, PDE8B, PDGFC, PDGFD, PDHX, PDIA4, PDIA5, PDIA6, PDILT, PDLIM4,
PDPR, PDS5A, PDZD2, PDZRN3, PDZRN4, PECAM1, PEF1, PELI2, PEPD, PER2, PEX5, PFAS, PFDN5, PFKFB4, PGAP1, PGBD5, PGLYRP2, PGM1, PGM5, PHACTR1, PHACTR3, PHACTR4, PHEX, PHF14, PHF2,
PHF20, PHF21A, PHKB, PHKG1, PHLPP2, PHTF2, PI3, PI4K2A, PIAS1, PID1, PIF1, PIGG, PIGK, PIGR, PIGT, PIGV, PIK3C2A, PIK3C2G, PIK3CB, PIKFYVE, PILRA, PIP4K2A, PIP5K1B, PIR, PITPNM2,
PITPNM3, PIWIL2, PKD1L1, PKHD1, PKHD1L1, PKNOX2, PKP2, PKP4, PLA2G10, PLA2G7, PLB1, PLCB1, PLCB4, PLCG2, PLCL1, PLCL2, PLCXD2, PLCXD3, PLEKHA1, PLEKHA5, PLEKHA7, PLEKHG1, PLEKHG4B, PLEKHH2, PLEKHM3,
PLLP, PLS1, PLXDC1, PLXNA2, PLXNA4, PM20D1, PMF1, PMFBP1, PMP22, PMPCA, PNLIPRP3, PNPLA7, PODXL, POFUT1, POLB, POLE4, POLG2, POLN, POLR2A, POLR2B, POLR2G, POM121, POMZP3, POR, POTEB,
POTEE, POTEH, POU6F2, PPARA, PPARGC1A, PPAT, PPCS, PPEF2, PPFIA1, PPFIBP1, PPIA, PPID, PPIF, PPIL3, PPM1B, PPM1H, PPME1, PPP1CC, PPP1R12B, PPP1R16B, PPP1R1C, PPP1R3A, PPP1R8, PPP1R9A, PPP2R1A,
PPP2R2A, PPP2R2B, PPP2R2C, PPP2R3A, PPP2R5A, PPP2R5C, PPP2R5E, PPP3CC, PPP4R4, PRCC, PRDM6, PREX1, PREX2, PRF1, PRICKLE1, PRIM1, PRIM2, PRKAG2, PRKAR1B, PRKAR2A, PRKCA, PRKCB, PRKCE, PRKCG, PRKCH,
PRKCQ, PRKDC, PRKG1, PRL, PRMT2, PRMT3, PROCR, PROKR2, PROS1, PRPF6, PRPSAP2, PRR11, PRR15, PRR5L, PRSS1, PRSS12, PRTG, PRUNE2, PSAT1, PSD3, PSG2, PSG3, PSG8, PSMA1, PSMA8,
PSMB1, PSMC1, PSMD14, PSPC1, PSTPIP1, PSTPIP2, PTAFR, PTGER3, PTGIS, PTHLH, PTK2, PTP4A2, PTPN12, PTPN14, PTPN4, PTPN5, PTPN6, PTPRB, PTPRE, PTPRG, PTPRJ, PTPRK, PTPRM, PTPRN2, PTPRR,
PTPRS, PTPRT, PTPRU, PUS7, PXDNL, PYY, QRFPR, QTMAN, R3HDM1, RAB10, RAB11FIP4, RAB19, RAB22A, RAB23, RAB31, RAB37, RAB38, RAB3C, RAB3IL1, RAB40B, RAB42, RAB4A, RAB7A, RABGAP1, RABL2A,
RABL3, RAD17, RAD18, RAD23B, RAD50, RAD51, RAD54B, RAD54L2, RADIL, RAET1G, RAF1, RAI1, RAI14, RALGPS2, RALYL, RAMP1, RAN, RANBP10, RAP1B, RAPGEF1, RAPGEF2, RAPGEF4, RAPGEF5, RAPH1, RARB,
RARRES1, RARS2, RASA1, RASA2, RASGEF1A, RASGRF2, RASGRP3, RASSF2, RASSF8, RBBP6, RBBP8, RBKS, RBM15, RBM19, RBM27, RBM43, RBM46, RBM47, RBM6, RBMS1, RBMS3, RBP4, RBPJ, RBPMS, RCAN2,
RCOR1, RCSD1, RDH16, REEP5, REG1B, REG3A, REG4, RELL1, RELN, RERE, RESP18, REST, REV1, REV3L, RFC4, RFPL4B, RFTN1, RFX2, RFX7, RFXAP, RGL1, RGMB, RGS1, RGS12, RGS22,
RGS5, RGS6, RGS7, RGS7BP, RHAG, RHBDD2, RHBDL3, RHOBTB3, RHOJ, RILPL1, RIMBP2, RIMKLA, RIMS1, RIMS3, RIMS4, RIN3, RIT2, RLN2, RMI1, RNASET2, RND2, RND3, RNF121, RNF13, RNF130,
RNF135, RNF138, RNF144A, RNF146, RNF150, RNF157, RNF169, RNF180, RNF19B, RNF24, RNF38, RNGTT, RNLS, RNMT, RNPC3, ROBO1, ROBO2, ROCK1, ROPN1, ROR1, ROR2, RORB, RP9, RPA1, RPGR,
RPGRIP1L, RPH3AL, RPL32, RPL39L, RPL6, RPN2, RPRD1B, RPS12, RPS21, RPS6KA3, RPS6KB1, RPS6KC1, RPSA2, RPTOR, RRAS2, RRH, RRP12, RRP15, RSBN1L, RSPRY1, RSRC1, RTN1, RTTN, RUFY4, RUNX2,
RUNX3, RXFP1, RYBP, RYK, RYR1, RYR2, RYR3, S100Z, SACK1D, SAE1, SALL3, SALL4, SAMD3, SAMD4A, SAMD7, SAMD9, SAMHD1, SAP30L, SATB1, SATB2, SBDS, SBF2, SBNO2, SCAP, SCAPER,
SCARA3, SCARA5, SCEL, SCFD1, SCFD2, SCG3, SCGB1C1, SCHIP1, SCLT1, SCMH1, SCN10A, SCN2A, SCN8A, SCNN1G, SCPEP1, SCRN1, SCTR, SDC3, SDK1, SDK2, SEC14L1, SEC22A, SEC24D, SEC61A1, SEC61A2,
SEC62, SECISBP2, SECISBP2L, SEL1L, SEMA3A, SEMA3E, SEMA4F, SEMA5A, SENP1, SENP5, SENP7, SERF2, SERGEF, SERINC5, SERP2, SERPINA12, SERPINI1, SERPINI2, SESN1, SESTD1, SET, SETBP1, SETD3, SETX, SEZ6,
SEZ6L, SFI1, SFMBT1, SFMBT2, SFN, SFPQ, SGCA, SGCD, SGCZ, SGIP1, SGK1, SGK2, SGMS1, SGMS2, SGSM2, SGTA, SH2D1B, SH2D3C, SH2D4A, SH3BGR, SH3BP4, SH3D19, SH3GLB1, SH3RF1, SH3RF3,
SH3TC2, SHANK2, SHANK3, SHC2, SHMT1, SHPRH, SHROOM2, SIAH3, SIDT1, SIGLEC14, SIGLEC5, SIGLEC6, SIGLEC8, SIK1, SIM1, SIPA1L1, SIRPA, SIRPG, SIRT4, SIX1, SIX6, SKAP1, SKAP2, SKIL, SLA2,
SLAIN2, SLAMF7, SLC10A7, SLC12A2, SLC12A5, SLC12A7, SLC15A4, SLC16A1, SLC16A2, SLC16A7, SLC16A9, SLC17A6, SLC18A2, SLC19A3, SLC1A2, SLC1A6, SLC1A7, SLC20A2, SLC22A14, SLC22A2, SLC22A3, SLC22A8, SLC22A9, SLC24A2, SLC24A3,
SLC24A4, SLC24A5, SLC25A12, SLC25A13, SLC25A23, SLC25A24, SLC25A27, SLC25A32, SLC25A37, SLC25A40, SLC25A42, SLC25A46, SLC26A7, SLC27A6, SLC29A1, SLC2A1, SLC2A10, SLC2A12, SLC2A13, SLC2A14, SLC2A2, SLC2A9, SLC30A10, SLC30A4, SLC30A5,
SLC33A1, SLC35A1, SLC35B4, SLC35C1, SLC35E3, SLC35F1, SLC35F2, SLC35F3, SLC37A3, SLC38A10, SLC38A9, SLC39A11, SLC3A1, SLC40A1, SLC41A1, SLC41A2, SLC44A1, SLC44A5, SLC46A3, SLC47A1, SLC47A2, SLC48A1, SLC4A10, SLC4A1AP, SLC4A3,
SLC5A4, SLC61A1, SLC6A19, SLC7A11, SLC8A1, SLC8A2, SLC8A3, SLC9A8, SLC9A9, SLCO1A2, SLCO1B1, SLCO2A1, SLCO3A1, SLCO5A1, SLIT3, SLITRK2, SLMAP, SMAD1, SMAD7, SMAP2, SMARCA2, SMARCD2, SMC4, SMOC2, SMPDL3A,
SMURF1, SMURF2, SMYD1, SMYD3, SMYD4, SNAP23, SNAP25, SNAP91, SNAPC1, SND1, SNN, SNRNP200, SNRNP40, SNRPE, SNTA1, SNTG1, SNTG2, SNTN, SNW1, SNX1, SNX13, SNX14, SNX16, SNX24, SNX25,
SNX29, SNX30, SNX9, SOAT2, SOCS1, SOCS2, SOHLH2, SON, SORBS1, SORCS1, SORCS2, SORCS3, SOX1, SOX11, SOX14, SOX5, SOX6, SP100, SP3, SP9, SPA17, SPAG16, SPAG17, SPAG9, SPAM1,
SPATA1, SPATA16, SPATA17, SPATA20, SPATA3, SPATA6, SPCS3, SPEF2, SPEG, SPG7, SPHKAP, SPIN2A, SPINK2, SPINK7, SPINK8, SPIRE1, SPNS3, SPOCK1, SPPL2A, SPRY1, SPRY2, SPRY4, SPSB1, SPTAN1, SPTB,
SPTBN1, SPTLC1, SPTLC2, SPTY2D1, SRBD1, SRD5A3, SRI, SRM, SRP9, SRPK1, SRRM2, SSBP2, SSH1, SSH2, SSPN, SSTR3, ST3GAL1, ST3GAL2, ST3GAL6, ST6GALNAC2, ST6GALNAC3, ST6GALNAC5, ST7, ST8SIA4, ST8SIA5,
STAB2, STAC, STAG1, STARD13, STARD6, STAT6, STAU2, STC1, STC2, STK10, STK24, STK32B, STK33, STK39, STK4, STMN1, STMN2, STOML3, STON2, STRA8, STRBP, STT3B, STX16, STX17, STX18,
STX1A, STX7, STX8, STXBP4, STXBP5L, STXBP6, STYX, SUB1, SUCLA2, SUCLG1, SUDS3, SULF1, SULT1C3, SUPT3H, SUSD1, SUSD5, SUZ12, SV2B, SV2C, SVEP1, SVIL, SWAP70, SYCP1, SYF2, SYK,
SYN3, SYNC, SYNE1, SYNE2, SYNGR1, SYNPR, SYNRG, SYPL1, SYT10, SYT12, SYT13, SYT14, SYT16, SYT4, SYT6, SYT9, SYVN1, TAC4, TACC1, TACC2, TACSTD2, TAF1C, TAF2, TAF3, TAF4,
TAF6L, TANC1, TANC2, TANK, TAOK1, TAOK3, TAPBPL, TAS2R1, TAS2R40, TASP1, TBC1D1, TBC1D12, TBC1D17, TBC1D19, TBC1D22A, TBC1D23, TBC1D3G, TBC1D4, TBC1D5, TBC1D8, TBC1D9, TBCA, TBL1XR1, TBL2, TBX22,
TBX3, TBX4, TBX5, TBXAS1, TCF20, TCF3, TCF7L1, TCF7L2, TDRD7, TDRD9, TDRKH, TEAD1, TEKT3, TEKT4, TEKT5, TET1, TEX101, TEX2, TEX264, TF, TFB1M, TFCP2, TFCP2L1, TFDP2, TFRC,
TGDS, TGFA, TGFB1, TGFB2, TGFBR2, TGFBR3, TGIF1, THAP6, THBS2, THEMIS, THOC1, THSD4, THSD7A, THSD7B, THUMPD2, THUMPD3, TIAM1, TIAM2, TIMM17A, TIMP2, TIPE1, TIPE3, TJP1, TLE1, TLE4,
TLK1, TLK2, TLL1, TLR5, TLX1, TLX3, TM2D1, TM4SF20, TM4SF5, TM7SF3, TMC1, TMCO4, TMED10, TMED9, TMEFF1, TMEFF2, TMEM106A, TMEM117, TMEM119, TMEM121, TMEM131, TMEM132C, TMEM132D, TMEM138, TMEM144,
TMEM154, TMEM156, TMEM169, TMEM17, TMEM181, TMEM183A, TMEM196, TMEM202, TMEM38B, TMEM39B, TMEM41B, TMEM45A, TMEM87A, TMEM92, TMOD3, TMPRSS11A, TMPRSS11D, TMPRSS12, TMTC1, TMTC2, TMX1, TNFAIP2, TNFAIP8, TNFRSF10D, TNFRSF14,
TNFRSF17, TNFRSF8, TNFRSF9, TNFSF11, TNFSF15, TNFSF4, TNIK, TNIP1, TNKS, TNKS2, TNNI3K, TNPO1, TNPO3, TNRC6B, TNS1, TNS3, TOMM7, TOP1, TOP3B, TOPBP1, TOX, TP53INP1, TPD52, TPK1, TPP2,
TPST1, TRA2B, TRDN, TRHDE, TRHR, TRIM16, TRIM27, TRIM37, TRIM44, TRIM47, TRIM61, TRIML2, TRIO, TRIP4, TRPC5, TRPM1, TRPM3, TRPM7, TRPM8, TSEN15, TSEN2, TSHR, TSHZ2, TSKS, TSLIG3A,
TSLIG3B, TSPAN12, TSPAN16, TSPAN8, TSPAN9, TSPYL4, TSPYL5, TSSK3, TTBK2, TTC1, TTC13, TTC17, TTC23, TTC28, TTC7A, TTC7B, TTC8, TTC9C, TTLL11, TTLL7, TTLL9, TTN, TTYH3, TUBB3, TUSC3,
TXNDC9, TXNRD1, TYR, TYW1, TYW1B, UBA6, UBAC2, UBAP2, UBC, UBE2E3, UBE2H, UBE2O, UBE2R2, UBE2V1, UBN2, UBP1, UBQLNL, UBR5, UBXN4, UCHL3, UFM1, UGGT2, UGT2B10, UGT2B4, UIMC1,
ULK4, UNC13A, UNC13C, UNC13D, UNC45B, UNC5B, UNC5C, UNC5D, UNC93A, UNCX, UQCRQ, URB1, USH2A, USP10, USP13, USP14, USP15, USP24, USP25, USP29, USP32, USP34, USP47, USP50, USP6NL,
USP7, UST, VAMP4, VANGL1, VAPA, VAT1L, VAV1, VAX1, VCAN, VCL, VDR, VEGFC, VEPH1, VKORC1, VPS13B, VPS13C, VPS13D, VPS18, VPS33B, VPS35, VPS41, VPS54, VPS8, VRK1, VSIG1,
VSTM2L, VTCN1, VTI1A, VWA3A, VWA5B1, VWC2, VWF, WASF2, WASL, WBP1, WBP4, WDR20, WDR25, WDR26, WDR33, WDR47, WDR49, WDR7, WDR70, WDR74, WEE2, WFIKKN2, WIPF3, WIPI2, WNK1,
WNT5A, WNT5B, WNT7A, WSB2, WSCD2, WTIP, WWC1, WWC2, WWOX, WWP2, WWTR1, XAF1, XDH, XKR4, XKR6, XKR7, XPA, XPNPEP1, XPO1, XPO5, XRN1, XTBD1, YBX1, YBX2, YES1,
YIPF5, YIPF7, YPEL2, YTHDC2, YTHDF1, YWHAE, ZAP70, ZBBX, ZBTB10, ZBTB20, ZBTB26, ZBTB32, ZBTB38, ZBTB4, ZBTB43, ZBTB7C, ZBTB8B, ZC3H11A, ZC3H12A, ZC3H12C, ZC3H13, ZC3H7B, ZC3H8, ZCCHC2, ZCCHC7,
ZCWPW2, ZDBF2, ZDHHC11, ZDHHC14, ZDHHC18, ZDHHC6, ZEB2, ZFAND5, ZFP2, ZFP42, ZFP64, ZFP90, ZFPM1, ZFPM2, ZFR, ZFYVE1, ZFYVE27, ZFYVE28, ZHX3, ZIC5, ZMAT4, ZMIZ1, ZMIZ2, ZMYM1, ZMYM4,
ZNF10, ZNF124, ZNF14, ZNF143, ZNF165, ZNF177, ZNF180, ZNF2, ZNF208, ZNF217, ZNF221, ZNF229, ZNF236, ZNF239, ZNF254, ZNF287, ZNF296, ZNF300, ZNF318, ZNF320, ZNF33A, ZNF347, ZNF354B, ZNF365, ZNF385D,
ZNF397, ZNF423, ZNF428, ZNF438, ZNF440, ZNF483, ZNF496, ZNF503, ZNF507, ZNF510, ZNF512, ZNF518B, ZNF536, ZNF555, ZNF561, ZNF565, ZNF587, ZNF595, ZNF600, ZNF608, ZNF618, ZNF624, ZNF678, ZNF697, ZNF704,
ZNF716, ZNF717, ZNF732, ZNF77, ZNF778, ZNF780A, ZNF782, ZNF786, ZNF793, ZNF804A, ZNF804B, ZNF835, ZNF841, ZNF846, ZNF85, ZNF860, ZNF90, ZNF91, ZNRF2, ZRANB3, ZSCAN2, ZSCAN29, ZSWIM2, ZSWIM6, ZW10,
ZWINT, ZZEF1

Gene list: TCF4 23295773 ChIP-Seq U87 Human
Study: PMID:23295773
